# UMOD-related autosomal dominant tubulointerstitial kidney disease ORPHA:88950

Organism: Homo sapiens
Source: Enrichr library Orphanet Augmented 2021
Set type: genes associated with a disease
Resource: http://www.orphadata.org/

Genes (101):
- AC114783
- ACSM5P1 (acyl-CoA synthetase medium chain family member 5 pseudogene 1)
- AFM (afamin)
- AGXT2 (alanine--glyoxylate aminotransferase 2)
- ALDOB (aldolase, fructose-bisphosphate B)
- ANKRD26P2 (ankyrin repeat domain 26 pseudogene 2)
- AQP2 (aquaporin 2)
- ASB17 (ankyrin repeat and SOCS box containing 17)
- ATP6V1G3 (ATPase H+ transporting V1 subunit G3)
- BHMT (betaine--homocysteine S-methyltransferase)
- C10orf120 (chromosome 10 open reading frame 120)
- CASR (calcium sensing receptor)
- CCER1 (coiled-coil glutamate rich protein 1)
- CDH16 (cadherin 16)
- CLCNKA (chloride voltage-gated channel Ka)
- CLCNKB (chloride voltage-gated channel Kb)
- CLUHP8 (CLUH pseudogene 8)
- CRYAA (crystallin alpha A)
- CTSL3P (cathepsin L family member 3, pseudogene)
- CUBNP1 (cubilin pseudogene 1)
- CYP17A1 (cytochrome P450 family 17 subfamily A member 1)
- CYP4A11 (cytochrome P450 family 4 subfamily A member 11)
- DAO (D-amino acid oxidase)
- DPYS (dihydropyrimidinase)
- EDDM3A (epididymal protein 3A)
- FAM47B (family with sequence similarity 47 member B)
- FCAMR (Fc alpha and mu receptor)
- FMO1 (flavin containing dimethylaniline monoxygenase 1)
- FOXI1 (forkhead box I1)
- FXYD4 (FXYD domain containing ion transport regulator 4)
- GGT3P (gamma-glutamyltransferase 3 pseudogene)
- GJA8 (gap junction protein alpha 8)
- GOT1L1 (glutamic-oxaloacetic transaminase 1 like 1)
- GP2 (glycoprotein 2)
- GPRC6A (G protein-coupled receptor class C group 6 member A)
- HAO2 (hydroxyacid oxidase 2)
- KCNJ1 (potassium inwardly rectifying channel subfamily J member 1)
- KIF18BP1 (kinesin family member 18B pseudogene 1)
- KIF2B (kinesin family member 2B)
- KNG1 (kininogen 1)
- MCCD1 (mitochondrial coiled-coil domain 1)
- MIOX (myo-inositol oxygenase)
- MROH2B (maestro heat like repeat family member 2B)
- NAT8 (N-acetyltransferase 8 (putative))
- NLRP13 (NLR family pyrin domain containing 13)
- NPHS1 (NPHS1 adhesion molecule, nephrin)
- NPHS2 (NPHS2 stomatin family member, podocin)
- OR10H3 (olfactory receptor family 10 subfamily H member 3)
- OR10K1 (olfactory receptor family 10 subfamily K member 1)
- OR1I1 (olfactory receptor family 1 subfamily I member 1)
- OR2H1 (olfactory receptor family 2 subfamily H member 1)
- OR2T10 (olfactory receptor family 2 subfamily T member 10)
- OR4D11 (olfactory receptor family 4 subfamily D member 11)
- OR4D9 (olfactory receptor family 4 subfamily D member 9)
- OR4M1 (olfactory receptor family 4 subfamily M member 1)
- PAH (phenylalanine hydroxylase)
- PAX2 (paired box 2)
- PFN3 (profilin 3)
- PKHD1 (PKHD1 ciliary IPT domain containing fibrocystin/polyductin)
- PRNT (prion locus lncRNA, testis expressed)
- PRODH2 (proline dehydrogenase 2)
- PRR30 (proline rich 30)
- REN (renin)
- RNF186 (ring finger protein 186)
- SEMG2 (semenogelin 2)
- SLC12A1 (solute carrier family 12 member 1)
- SLC12A3 (solute carrier family 12 member 3)
- SLC13A1 (solute carrier family 13 member 1)
- SLC13A2 (solute carrier family 13 member 2)
- SLC17A1 (solute carrier family 17 member 1)
- SLC17A3 (solute carrier family 17 member 3)
- SLC22A11 (solute carrier family 22 member 11)
- SLC22A12 (solute carrier family 22 member 12)
- SLC22A2 (solute carrier family 22 member 2)
- SLC22A24 (solute carrier family 22 member 24)
- SLC22A6 (solute carrier family 22 member 6)
- SLC22A7 (solute carrier family 22 member 7)
- SLC22A8 (solute carrier family 22 member 8)
- SLC28A1 (solute carrier family 28 member 1)
- SLC34A1 (solute carrier family 34 member 1)
- SLC3A1 (solute carrier family 3 member 1)
- SLC4A9 (solute carrier family 4 member 9)
- SLC6A18 (solute carrier family 6 member 18)
- SLC6A19 (solute carrier family 6 member 19)
- SLC7A13 (solute carrier family 7 member 13)
- SPACA1 (sperm acrosome associated 1)
- SPATA16 (spermatogenesis associated 16)
- SPATA31D3 (SPATA31 subfamily D member 3)
- SPATA31D4 (SPATA31 subfamily D member 4)
- SPATA31D5P (SPATA31 subfamily D member 5, pseudogene)
- SUN5 (Sad1 and UNC84 domain containing 5)
- TEKTL1 (tektin like 1)
- TINAG (tubulointerstitial nephritis antigen)
- TMEM174 (transmembrane protein 174)
- TMEM207 (transmembrane protein 207)
- TMEM72 (transmembrane protein 72)
- TPD52L3 (TPD52 like 3)
- TRIM42 (tripartite motif containing 42)
- TRPC7 (transient receptor potential cation channel subfamily C member 7)
- UGT1A9 (UDP glucuronosyltransferase family 1 member A9)
- UMOD (uromodulin)
